resistance to potassium chloride and sodium dodecyl sulfate (part 3 of 4)
Schizosaccharomyces pombe, PomBase single-locus phenotype annotations

An increased chemical resistance phenotype observed in the vegetative growth phase of the life cycle in which cells grow in the presence of higher concentrations of potassium chloride and sodium dodecyl sulfate than normal.

Identifier: FYPO:0009043
Synonyms: resistance to potassium chloride and sodium dodecyl sulfate during vegetative growth; resistance to potassium chloride and sodium dodecyl sulfate in combination; resistant to potassium chloride and sodium dodecyl sulfate
Parent terms: is a increased resistance to chemical during vegetative growth

Genes whose perturbation gives this phenotype, continued:
- SPOM_SPAC11D3.17: SPAC11D3.17delta (deletion, cell growth assay) PMID:37787768
- idp1: idp1delta (deletion, cell growth assay) PMID:37787768
- eos1: eos1delta (deletion, cell growth assay) PMID:37787768
- tht1: tht1delta (deletion, cell growth assay) PMID:37787768
- gcn3 (translation initiation factor eIF2B alpha subunit Gcn3): gcn3delta (deletion, cell growth assay) PMID:37787768
- mic60: mic60delta (deletion, cell growth assay) PMID:37787768
- SPOM_SPAPJ691.02: moh1delta (deletion, cell growth assay) PMID:37787768
- pib2: pib2delta (deletion, cell growth assay) PMID:37787768
- upf1: upf1delta (deletion, cell growth assay) PMID:37787768
- ppb1: ppb1delta (deletion, cell growth assay) PMID:37787768
- mri1: mri1delta (deletion, cell growth assay) PMID:37787768
- ecm29: ecm29delta (deletion, cell growth assay) PMID:37787768
- SPOM_SPAC23C4.09C: SPAC23C4.09cdelta (deletion, cell growth assay) PMID:37787768
- kms1: kms1delta (deletion, cell growth assay) PMID:37787768
- SPOM_SPBC216.03: SPBC216.03delta (deletion, cell growth assay) PMID:37787768
- pat10: pat10delta (deletion, cell growth assay) PMID:37787768
- SPOM_SPBC30D10.05C: nre1delta (deletion, cell growth assay) PMID:37787768
- pit1: pit1delta (deletion, cell growth assay) PMID:37787768
- SPOM_SPBC215.11C: SPBC215.11cdelta (deletion, cell growth assay) PMID:37787768
- atg1802: atg1802delta (deletion, cell growth assay) PMID:37787768
- ctu2: ctu2delta (deletion, cell growth assay) PMID:37787768
- mix17: mix17delta (deletion, cell growth assay) PMID:37787768
- sgt2: sgt2delta (deletion, cell growth assay) PMID:37787768
- SPOM_SPAC13C5.04: SPAC13C5.04delta (deletion, cell growth assay) PMID:37787768
- ure2 (nickel-dependent urease Ure2): ure2delta (deletion, cell growth assay) PMID:37787768
- SPOM_SPAC144.17C: SPAC144.17cdelta (deletion, cell growth assay) PMID:37787768
- SPOM_SPBC2A9.14: SPBC2A9.14delta (deletion, cell growth assay) PMID:37787768
- eap1: eap1delta (deletion, cell growth assay) PMID:37787768
- imt1: imt1delta (deletion, cell growth assay) PMID:37787768
- crn1: crn1delta (deletion, cell growth assay) PMID:37787768
- rad13 (DNA repair nuclease Rad13): rad13delta (deletion, cell growth assay) PMID:37787768
- slm9: slm9delta (deletion, cell growth assay) PMID:37787768
- sla1: sla1delta (deletion, cell growth assay) PMID:37787768
- SPOM_SPBPJ4664.02: SPBPJ4664.02delta (deletion, cell growth assay) PMID:37787768
- erg28: erg28delta (deletion, cell growth assay) PMID:37787768
- rpl2801: rpl2801delta (deletion, cell growth assay) PMID:37787768
- mug191: mug191delta (deletion, cell growth assay) PMID:37787768
- yta4: yta4delta (deletion, cell growth assay) PMID:37787768
- cyp3: cyp3delta (deletion, cell growth assay) PMID:37787768
- nrm1: nrm1delta (deletion, cell growth assay) PMID:37787768
- ynd1: ynd1delta (deletion, cell growth assay) PMID:37787768
- get1: get1delta (deletion, cell growth assay) PMID:37787768
- SPOM_SPBC713.09: SPBC713.09delta (deletion, cell growth assay) PMID:37787768
- mug109: mug109delta (deletion, cell growth assay) PMID:37787768
- new4 (protein new4): new4delta (deletion, cell growth assay) PMID:37787768
- pck1: pck1delta (deletion, cell growth assay) PMID:37787768
- SPOM_SPBP4H10.17C: SPBP4H10.17cdelta (deletion, cell growth assay) PMID:37787768
- SPOM_SPCC330.03C: SPCC330.03cdelta (deletion, cell growth assay) PMID:37787768
- pac3: pac3delta (deletion, cell growth assay) PMID:37787768
- mug28: mug28delta (deletion, cell growth assay) PMID:37787768
- pol4: pol4delta (deletion, cell growth assay) PMID:37787768
- ats1: ats1delta (deletion, cell growth assay) PMID:37787768
- ysp2: ysp2delta (deletion, cell growth assay) PMID:37787768
- cfh2: cfh2delta (deletion, cell growth assay) PMID:37787768
- cbc3: cbc3delta (deletion, cell growth assay) PMID:37787768
- SPOM_SPAC22F8.03C: SPAC22F8.03cdelta (deletion, cell growth assay) PMID:37787768
- fap1: fap1delta (deletion, cell growth assay) PMID:37787768
- SPOM_SPAC3H1.06C: SPAC3H1.06cdelta (deletion, cell growth assay) PMID:37787768
- pfl6: pfl6delta (deletion, cell growth assay) PMID:37787768
- SPOM_SPCC191.06: SPCC191.06delta (deletion, cell growth assay) PMID:37787768
- SPOM_SPBC21C3.14C: SPBC21C3.14cdelta (deletion, cell growth assay) PMID:37787768
- ams1: ams1delta (deletion, cell growth assay) PMID:37787768
- SPOM_SPBC18H10.18C: SPBC18H10.18cdelta (deletion, cell growth assay) PMID:37787768
- ntu2: ntu2delta (deletion, cell growth assay) PMID:37787768
- rdh54: rdh54delta (deletion, cell growth assay) PMID:37787768
- sdh2: sdh2delta (deletion, cell viability assay) PMID:34984977; sdh2delta (deletion, cell growth assay) PMID:37787768
- SPOM_SPCC777.03C: SPCC777.03cdelta (deletion, cell growth assay) PMID:37787768
- mat3-Mi: mat3-Midelta (deletion, cell growth assay) PMID:37787768
- pho8: pho8delta (deletion, cell growth assay) PMID:37787768
- pro1: pro1delta (deletion, cell growth assay) PMID:37787768
- SPOM_SPBP8B7.32: SPBP8B7.32delta (deletion, cell growth assay) PMID:37787768
- sxa2: sxa2delta (deletion, cell growth assay) PMID:37787768
- SPOM_SPCC622.01C: SPCC622.01cdelta (deletion, cell growth assay) PMID:37787768
- ppk16: ppk16delta (deletion, cell growth assay) PMID:34984977; ppk16delta (deletion, cell growth assay) PMID:37787768
- SPOM_SPCC191.10 (uncharacterized protein): SPCC191.10delta (deletion, cell growth assay) PMID:37787768
- rec25: rec25delta (deletion, cell growth assay) PMID:37787768
- maf1: maf1delta (deletion, cell growth assay) PMID:37787768
- lsk1: lsk1delta (deletion, cell growth assay) PMID:37787768
- lcl3 (mitochondrial nuclease Lcl3, implicated in DNA repair): lcl3delta (deletion, cell growth assay) PMID:37787768
- wdr7: wdr7delta (deletion, cell growth assay) PMID:37787768
- abo2: abo2delta (deletion, cell growth assay) PMID:37787768
- rfp1: rfp1delta (deletion, cell growth assay) PMID:37787768
- ppp16: ppp16delta (deletion, cell growth assay) PMID:37787768
- amt3: amt3delta (deletion, cell growth assay) PMID:37787768
- SPOM_SPAC25G10.01: SPAC25G10.01delta (deletion, cell growth assay) PMID:37787768
- tgp1: tgp1delta (deletion, cell growth assay) PMID:37787768
- wtf5: wtf5delta (deletion, cell growth assay) PMID:37787768
- pex11: pex11delta (deletion, cell growth assay) PMID:37787768
- adg3: adg3delta (deletion, cell growth assay) PMID:37787768
- aah3: aah3delta (deletion, cell growth assay) PMID:37787768
- SPOM_SPCC70.08C: SPCC70.08cdelta (deletion, cell growth assay) PMID:37787768
- mug2: mug2delta (deletion, cell growth assay) PMID:37787768
- pof9: pof9delta (deletion, cell growth assay) PMID:37787768
- vid27: vid27delta (deletion, cell growth assay) PMID:37787768
- bcp1: bcp1delta (deletion, cell growth assay) PMID:37787768
- SPOM_SPCC18B5.05C: SPCC18B5.05cdelta (deletion, cell growth assay) PMID:37787768
- wwm3 (protein wwm3): wwm3delta (deletion, cell growth assay) PMID:37787768
- hmt1: hmt1delta (deletion, cell growth assay) PMID:37787768
- SPOM_SPAC2H10.04: SPAC2H10.04delta (deletion, cell growth assay) PMID:37787768
- mod21: mod21delta (deletion, cell growth assay) PMID:37787768
- bhd1: bhd1delta (deletion, cell growth assay) PMID:37787768
- duc1: duc1delta (deletion, cell growth assay) PMID:37787768
- SPOM_SPCC18.20: SPCC18.20delta (deletion, cell growth assay) PMID:37787768
- isp4: isp4delta (deletion, cell growth assay) PMID:37787768
- SPOM_SPCC569.07: SPCC569.07delta (deletion, cell growth assay) PMID:37787768
- stm1: stm1delta (deletion, cell growth assay) PMID:37787768
- sqs1: sqs1delta (deletion, cell growth assay) PMID:37787768
- mas5 (DNAJ domain-containing protein Mas5): mas5delta (deletion, cell growth assay) PMID:37787768
- aha1: aha1delta (deletion, cell growth assay) PMID:37787768
- hht2: hht2delta (deletion, cell growth assay) PMID:37787768
- gto2: gto2delta (deletion, cell growth assay) PMID:37787768
- spo15 (mitotic and meiotic spindle pole body protein, gamma tubulin complex linker-related Spo15): spo15delta (deletion, cell growth assay) PMID:37787768
- fex1: fex1delta (deletion, cell growth assay) PMID:37787768
- pgt1: pgt1delta (deletion, cell growth assay) PMID:37787768
- SPOM_SPAC2C4.08: SPAC2C4.08delta (deletion, cell growth assay) PMID:37787768
- rtn1: rtn1delta (deletion, cell growth assay) PMID:37787768
- pan6: pan6delta (deletion, cell growth assay) PMID:37787768
- cig2: cig2delta (deletion, cell growth assay) PMID:37787768
- pex7: pex7delta (deletion, cell growth assay) PMID:37787768
- SPOM_SPBCPT2R1.02 (uncharacterized protein): SPBCPT2R1.02delta (deletion, cell growth assay) PMID:37787768
- SPOM_SPBC21B10.08C: SPBC21B10.08cdelta (deletion, cell growth assay) PMID:37787768
- SPOM_SPAC3C7.13C: SPAC3C7.13cdelta (deletion, cell growth assay) PMID:37787768
- SPOM_SPAC27E2.12: SPAC27E2.12delta (deletion, cell growth assay) PMID:37787768
- yip12: yip12delta (deletion, cell growth assay) PMID:37787768
- vps4 (AAA family ATPase Vps4): vps4delta (deletion, cell growth assay) PMID:37787768
- SPOM_SPAC11D3.04C: SPAC11D3.04cdelta (deletion, cell growth assay) PMID:37787768
- mug15: mug15delta (deletion, cell growth assay) PMID:37787768
- php2: php2delta (deletion, cell growth assay) PMID:37787768
- ymr1: ymr1delta (deletion, cell growth assay) PMID:37787768
- ape2: ape2delta (deletion, cell growth assay) PMID:37787768
- atf31: atf31delta (deletion, cell growth assay) PMID:37787768
- glt1: glt1delta (deletion, cell growth assay) PMID:37787768
- chp1: chp1delta (deletion, cell growth assay) PMID:37787768
- mmc1: mmc1delta (deletion, cell growth assay) PMID:37787768
- nrd1: nrd1delta (deletion, cell growth assay) PMID:37787768
- mug125: mug125delta (deletion, cell growth assay) PMID:37787768
- SPOM_SPBC16A3.14: SPBC16A3.14delta (deletion, cell growth assay) PMID:37787768
- ctr5: ctr5delta (deletion, cell growth assay) PMID:37787768
- ght7 (hexose transporter Ght7): ght7delta (deletion, cell growth assay) PMID:37787768
- SPOM_SPAC212.02: SPAC212.02delta (deletion, cell growth assay) PMID:37787768
- rhs1: rhs1delta (deletion, cell growth assay) PMID:37787768
- vac14: vac14delta (deletion, cell growth assay) PMID:37787768
- rdl1: rdl1delta (deletion, cell growth assay) PMID:37787768
- SPOM_SPAC8E11.06: SPAC8E11.06delta (deletion, cell growth assay) PMID:37787768
- SPOM_SPCC126.11C: SPCC126.11cdelta (deletion, cell growth assay) PMID:37787768
- scn3: scn3delta (deletion, cell growth assay) PMID:37787768
- inh1: inh1delta (deletion, cell growth assay) PMID:37787768
- prl65: prl65delta (deletion, cell growth assay) PMID:37787768
- SPOM_SPAC2F3.16: SPAC2F3.16delta (deletion, cell growth assay) PMID:37787768
- nat10: nat10delta (deletion, cell growth assay) PMID:37787768
- SPOM_SPBC16A3.17C: SPBC16A3.17cdelta (deletion, cell growth assay) PMID:37787768
- sac32: sac32delta (deletion, cell growth assay) PMID:37787768
- SPOM_SPBC31F10.17C (uncharacterized protein): SPBC31F10.17cdelta (deletion, cell growth assay) PMID:37787768
- kgd1 (alpha-ketoglutarate dehydrogenase): kgd1delta (deletion, cell viability assay) PMID:34984977
- emp24: emp24delta (deletion, cell growth assay) PMID:37787768
- jmj1: jmj1delta (deletion, cell growth assay) PMID:37787768
- xap5: xap5delta (deletion, cell growth assay) PMID:37787768
- mgs1: mgs1delta (deletion, cell growth assay) PMID:37787768
- txl1: txl1delta (deletion, cell growth assay) PMID:37787768
- knh4: knh4delta (deletion, cell growth assay) PMID:37787768
- mrl1: mrl1delta (deletion, cell growth assay) PMID:37787768
- SPOM_SPBC14C8.11C: SPBC14C8.11cdelta (deletion, cell growth assay) PMID:37787768
- qng1: qng1delta (deletion, cell growth assay) PMID:37787768
- tbc13: tbc13delta (deletion, cell growth assay) PMID:37787768
- cis4: cis4delta (deletion, cell growth assay) PMID:37787768
- SPOM_SPAC2G11.09: SPAC2G11.09delta (deletion, cell growth assay) PMID:37787768
- not2: not2delta (deletion, cell growth assay) PMID:37787768
- sol1 (SWI/SNF complex subunit Sol1): sol1delta (deletion, cell growth assay) PMID:37787768
- hop1: hop1delta (deletion, cell growth assay) PMID:37787768
- tam5: tam5delta (deletion, cell growth assay) PMID:37787768
- rps902: rps902delta (deletion, cell growth assay) PMID:37787768
- rkr1: rkr1delta (deletion, cell growth assay) PMID:37787768
- SPOM_SPCC1682.06 (uncharacterized protein): SPCC1682.06delta (deletion, cell growth assay) PMID:37787768
- cdb4: cdb4delta (deletion, cell growth assay) PMID:37787768
- his2 (histidinol dehydrogenase His2): his2delta (deletion, cell growth assay) PMID:37787768
- SPOM_SPCC622.14: SPCC622.14delta (deletion, cell growth assay) PMID:37787768
- rga4 (Rho-type GTPase-activating protein Rga4): rga4delta (deletion, cell growth assay) PMID:37787768
- cox13: cox13delta (deletion, cell growth assay) PMID:37787768
- rhp26: rhp26delta (deletion, cell growth assay) PMID:37787768
- fsv1: fsv1delta (deletion, cell growth assay) PMID:37787768
- SPOM_SPAC3F10.12C: SPAC3F10.12cdelta (deletion, cell growth assay) PMID:37787768
- SPOM_SPCC1322.09: SPCC1322.09delta (deletion, cell growth assay) PMID:37787768
- otu2 (OUT family ubiquitin-specific cysteine protease Otu2): otu2delta (deletion, cell growth assay) PMID:37787768
- cor1: cor1delta (deletion, cell growth assay) PMID:37787768
- mlo1: mlo1delta (deletion, cell growth assay) PMID:37787768
- rec6: rec6delta (deletion, cell growth assay) PMID:37787768
- cqd1: cqd1delta (deletion, cell growth assay) PMID:37787768
- SPOM_SPNCRNA.1164: SPNCRNA.1164delta (deletion, cell growth assay) PMID:34984977
- ten1: ten1delta (deletion, cell growth assay) PMID:37787768
- SPOM_SPCC737.04: SPCC737.04delta (deletion, cell growth assay) PMID:37787768
- SPOM_SPCC306.07C: SPCC306.07cdelta (deletion, cell growth assay) PMID:37787768
- hob1: hob1delta (deletion, cell growth assay) PMID:37787768
- SPOM_SPAC23C11.06C: SPAC23C11.06cdelta (deletion, cell growth assay) PMID:37787768
- ani2 (FKBP-type peptidyl-prolyl cis-trans isomerase): ani2delta (deletion, cell growth assay) PMID:37787768
- SPOM_SPCC550.08 (N-acetyltransferase): SPCC550.08delta (deletion, cell growth assay) PMID:37787768
- lam2: lam2delta (deletion, cell growth assay) PMID:37787768
- meu18: meu18delta (deletion, cell growth assay) PMID:37787768
- not3: not3delta (deletion, cell growth assay) PMID:37787768
- sry1: sry1delta (deletion, cell growth assay) PMID:37787768
- icl1: icl1delta (deletion, cell growth assay) PMID:37787768
- ely5 (nuclear pore protein Ely5): ely5delta (deletion, cell growth assay) PMID:37787768
- SPOM_SPCC737.07C: SPCC737.07cdelta (deletion, cell growth assay) PMID:37787768
- thp1: thp1delta (deletion, cell growth assay) PMID:37787768
- mrpl44: mrpl44delta (deletion, cell growth assay) PMID:37787768
- loc1: loc1delta (deletion, cell growth assay) PMID:37787768
- bye1: bye1delta (deletion, cell growth assay) PMID:37787768
- sod1: sod1delta (deletion, cell growth assay) PMID:37787768
- odr1: odr1delta (deletion, cell growth assay) PMID:37787768
- rga5: rga5delta (deletion, cell growth assay) PMID:37787768
- pnn1: pnn1delta (deletion, cell growth assay) PMID:37787768
- emp46: emp43delta (deletion, cell growth assay) PMID:37787768
- snr1: snr1delta (deletion, cell growth assay) PMID:37787768
- ist2: ist2delta (deletion, cell growth assay) PMID:37787768
- mug33: mug33delta (deletion, cell growth assay) PMID:37787768
- trm401: trm401delta (deletion, cell growth assay) PMID:37787768
- rpl1702: rpl1702delta (deletion, cell growth assay) PMID:37787768
- ada1: ada1delta (deletion, cell growth assay) PMID:37787768
- SPOM_SPBC1539.02: SPBC1539.02delta (deletion, cell growth assay) PMID:37787768
- mei4: mei4delta (deletion, cell growth assay) PMID:37787768
- SPOM_SPCC63.13: SPCC63.13delta (deletion, cell growth assay) PMID:37787768
- png3: png3delta (deletion, cell growth assay) PMID:37787768
- sdh8: sdh8delta (deletion, cell growth assay) PMID:37787768
- mis20 (protein Mis20): mis20delta (deletion, cell growth assay) PMID:37787768
- gyp7: gyp7delta (deletion, cell growth assay) PMID:37787768
- dpp2: dpp2delta (deletion, cell growth assay) PMID:37787768
- chs2: chs2delta (deletion, cell growth assay) PMID:37787768
- tal1 (transaldolase): tal1delta (deletion, cell growth assay) PMID:37787768
- fzr3: fzr3delta (deletion, cell growth assay) PMID:37787768
- mak2: mak2delta (deletion, cell growth assay) PMID:37787768
- SPOM_SPNCRNA.941 (ncRNA): SPNCRNA.236delta145-922 (partial_nucleotide_deletion, cell growth assay) PMID:34984977
- mrx11: mrx11delta (deletion, cell growth assay) PMID:37787768
- gmh1: gmh1delta (deletion, cell growth assay) PMID:37787768
- ubp4 (ubiquitin hydrolase Ubp4): ubp4delta (deletion, cell growth assay) PMID:37787768
- SPOM_SPCC24B10.03: SPCC24B10.03delta (deletion, cell growth assay) PMID:37787768
- rgs1: rgs1delta (deletion, cell growth assay) PMID:37787768
- erg2: erg2delta (deletion, cell growth assay) PMID:37787768
- cid12: cid12delta (deletion, cell growth assay) PMID:37787768
- rad26: rad26delta (deletion, cell growth assay) PMID:37787768
- aru1: aru1delta (deletion, cell growth assay) PMID:37787768
- opy1: opy1delta (deletion, cell growth assay) PMID:37787768
- ofd1: ofd1delta (deletion, cell growth assay) PMID:37787768
- swr1: swr1delta (deletion, cell growth assay) PMID:37787768
- SPOM_SPBC1711.09C: SPBC1711.09cdelta (deletion, cell growth assay) PMID:37787768
- pho841: pho841delta (deletion, cell growth assay) PMID:37787768
- SPOM_SPBPB8B6.05C: SPBPB8B6.05cdelta (deletion, cell growth assay) PMID:37787768
- SPOM_SPAC6B12.14C: SPAC6B12.14cdelta (deletion, cell growth assay) PMID:37787768
- SPOM_SPBC530.07C (TENA/THI family protein, domain found in context with a broad range of enzymes): SPBC530.07cdelta (deletion, cell growth assay) PMID:37787768
- pfl3: pfl3delta (deletion, cell growth assay) PMID:37787768
- plb2 (phospholipase): plb2delta (deletion, cell growth assay) PMID:37787768
- hdd1: hdd1delta (deletion, cell growth assay) PMID:37787768
- spo4 (serine/threonine protein kinase (DDK family) Spo4): spo4delta (deletion, cell growth assay) PMID:37787768
- mib1 (DNAJC11 family protein): mib1delta (deletion, cell growth assay) PMID:37787768
- SPOM_SPCC584.13: SPCC584.13delta (deletion, cell growth assay) PMID:37787768
- SPOM_SPCC297.06C: SPCC297.06cdelta (deletion, cell growth assay) PMID:37787768
- SPOM_SPNCRNA.1122: SPNCRNA.1122delta (deletion, cell growth assay) PMID:34984977
- SPOM_SPAC10F6.15: SPAC10F6.15delta (deletion, cell growth assay) PMID:37787768
- SPOM_SPAC11D3.19: SPAC11D3.19delta (deletion, cell growth assay) PMID:37787768
- meu43: meu43delta (deletion, cell growth assay) PMID:37787768
- snd1: snd1delta (deletion, cell growth assay) PMID:37787768
- yip11: yip11delta (deletion, cell growth assay) PMID:37787768
- btb2: btb2delta (deletion, cell growth assay) PMID:37787768
- rsc58: rsc58delta (deletion, cell growth assay) PMID:37787768
- otg2: otg2delta (deletion, cell growth assay) PMID:37787768
- SPOM_SPAC11E3.10: SPAC11E3.10delta (deletion, cell growth assay) PMID:37787768
- SPOM_SPAC1093.07 (uncharacterized protein): SPAC1093.07delta (deletion, cell growth assay) PMID:37787768
- SPOM_SPBC3B8.06: SPBC3B8.06delta (deletion, cell growth assay) PMID:37787768
- nup40 (nucleoporin Nup40): nup40delta (deletion, cell growth assay) PMID:37787768
- mok14: mok14delta (deletion, cell growth assay) PMID:37787768
- pof15: pof15delta (deletion, cell growth assay) PMID:37787768
- mug103: mug103delta (deletion, cell growth assay) PMID:37787768
- abc3: abc3delta (deletion, cell growth assay) PMID:37787768
- SPOM_SPAC15A10.07: SPAC15A10.07delta (deletion, cell growth assay) PMID:37787768
- srx1: srx1delta (deletion, cell growth assay) PMID:37787768
- mam1: mam1delta (deletion, cell growth assay) PMID:37787768
- SPOM_SPBC12C2.04: SPBC12C2.04delta (deletion, cell growth assay) PMID:37787768
- fmd1: fmd1delta (deletion, cell growth assay) PMID:37787768
- SPOM_SPBC1348.01: SPBC1348.01delta (deletion, cell growth assay) PMID:37787768
- pof13: pof13delta (deletion, cell growth assay) PMID:37787768
- guf1: guf1delta (deletion, cell growth assay) PMID:37787768
- SPOM_SPACUNK4.17: SPACUNK4.17delta (deletion, cell growth assay) PMID:37787768
- icp55: icp55delta (deletion, cell growth assay) PMID:37787768
- ecm31: ecm31delta (deletion, cell growth assay) PMID:37787768
- dfg501: dfg501delta (deletion, cell growth assay) PMID:37787768
- dgc1: dgc1delta (deletion, cell growth assay) PMID:37787768
- SPOM_SPAC23H3.12C: SPAC23H3.12cdelta (deletion, cell growth assay) PMID:37787768
- SPOM_SPAC24H6.08: SPAC24H6.08delta (deletion, cell growth assay) PMID:37787768
- spo20: spo20delta (deletion, cell growth assay) PMID:37787768
- mei2: mei2delta (deletion, cell growth assay) PMID:37787768
- pas4: pas4delta (deletion, cell growth assay) PMID:37787768
- SPOM_SPBPB2B2.14C: SPBPB2B2.14cdelta (deletion, cell growth assay) PMID:37787768
- phb1: phb1delta (deletion, cell growth assay) PMID:37787768
- SPOM_SPCC569.03: SPCC569.03delta (deletion, cell growth assay) PMID:37787768
- bis1: bis1delta (deletion, cell growth assay) PMID:37787768
- ham1: ham1delta (deletion, cell growth assay) PMID:37787768
- SPOM_SPAC1B3.02C: SPAC1B3.02cdelta (deletion, cell growth assay) PMID:37787768
- rhn1: rhn1delta (deletion, cell growth assay) PMID:37787768
- ssa2 (heat shock protein Ssa2): ssa2delta (deletion, cell growth assay) PMID:37787768
- are2: are2delta (deletion, cell growth assay) PMID:37787768
- yak3: yak3delta (deletion, cell growth assay) PMID:37787768
- rga1 (Rho-type GTPase-activating protein Rga1): rga1delta (deletion, cell growth assay) PMID:37787768
- SPOM_SPCC1442.11C: SPCC1442.11cdelta (deletion, cell growth assay) PMID:37787768
- bag101: bag101delta (deletion, cell growth assay) PMID:37787768
- vsb1: vsb1delta (deletion, cell growth assay) PMID:37787768
- alb1: alb1delta (deletion, cell growth assay) PMID:37787768
- ptl2: ptl2delta (deletion, cell growth assay) PMID:37787768
- pfl9: pfl9delta (deletion, cell growth assay) PMID:37787768
- ppk13: ppk13delta (deletion, cell growth assay) PMID:37787768
- atg13: atg13delta (deletion, cell growth assay) PMID:37787768
- SPOM_SPAC1952.08C: SPAC1952.08cdelta (deletion, cell growth assay) PMID:37787768
- mtl2: mtl2delta (deletion, cell growth assay) PMID:37787768
- alo1: alo1delta (deletion, cell growth assay) PMID:37787768
- adi1: adi1delta (deletion, cell growth assay) PMID:37787768
- SPBC460.04c: SPBC460.04cdelta (deletion, cell growth assay) PMID:37787768
- cki2: cki2delta (deletion, cell growth assay) PMID:37787768
- atd1: atd1delta (deletion, cell growth assay) PMID:37787768
- csn5: csn5delta (deletion, cell growth assay) PMID:37787768
- SPOM_SPBC1105.01: SPBC1105.01delta (deletion, cell growth assay) PMID:37787768
- egt2: egt2delta (deletion, cell growth assay) PMID:37787768
- trm141: trm141delta (deletion, cell growth assay) PMID:37787768
- rps1701 (40S ribosomal protein eS17): rps1701delta (deletion, cell growth assay) PMID:37787768
- pin1: pin1delta (deletion, cell growth assay) PMID:37787768
- tfs1: tfs1delta (deletion, cell growth assay) PMID:34984977
- dcw1: dcw1delta (deletion, cell growth assay) PMID:37787768
- lig4: lig4delta (deletion, cell growth assay) PMID:37787768
- rcn1: rcn1delta (deletion, cell growth assay) PMID:37787768
- meu23: meu23delta (deletion, cell growth assay) PMID:37787768
- tsf1: tsf1delta (deletion, cell growth assay) PMID:37787768
- ufd2: ufd2delta (deletion, cell growth assay) PMID:37787768
- pom34: pom34delta (deletion, cell growth assay) PMID:37787768
- exo5: exo5delta (deletion, cell growth assay) PMID:37787768
- rid1: rid1delta (deletion, cell growth assay) PMID:37787768
- rho5: rho5delta (deletion, cell growth assay) PMID:37787768
- dam1: dam1delta (deletion, cell growth assay) PMID:37787768
- SPOM_SPBC1773.16C: SPBC1773.16cdelta (deletion, cell growth assay) PMID:37787768
- mrx21: mrx21delta (deletion, cell growth assay) PMID:37787768
- plp1 (thioredoxin domain-containing protein): plp1delta (deletion, cell growth assay) PMID:37787768
- gga21: gga21delta (deletion, cell growth assay) PMID:37787768
- cds1 (replication checkpoint kinase cds1): cds1delta (deletion, cell growth assay) PMID:37787768
- pcf3: pcf3delta (deletion, cell growth assay) PMID:37787768
- spd2: spd2delta (deletion, cell growth assay) PMID:37787768
- coa5: coa5delta (deletion, cell growth assay) PMID:37787768
- rps2202: rps2202delta (deletion, cell growth assay) PMID:37787768
- SPOM_SPAC11D3.09: agm1delta (deletion, cell growth assay) PMID:37787768
- lag1: lag1delta (deletion, cell growth assay) PMID:37787768
- SPOM_SPAC1039.02 (phosphoprotein phosphatase): efn2delta (deletion, cell growth assay) PMID:37787768
- fmd3: fmd3delta (deletion, cell growth assay) PMID:37787768
- cyc3: cyc3delta (deletion, cell growth assay) PMID:37787768
- any1: any1delta (deletion, cell growth assay) PMID:37787768
- SPOM_SPBP4H10.18C: SPBP4H10.18cdelta (deletion, cell growth assay) PMID:37787768
- htd2 (3-hydroxyacyl-ACP dehydratase Htd2): htd2delta (deletion, cell growth assay) PMID:37787768
- pfl7: pfl7delta (deletion, cell growth assay) PMID:37787768
- SPOM_SPBC2A9.13: SPBC2A9.13delta (deletion, cell growth assay) PMID:37787768
- SPOM_SPAC29E6.09 (uncharacterized protein): SPAC29E6.09delta (deletion, cell growth assay) PMID:37787768
- adh1: adh1delta (deletion, cell viability assay) PMID:34984977
- SPOM_SPAC23H4.21: SPAC23H4.21delta (deletion, cell growth assay) PMID:37787768
- rpn501: rpn501delta (deletion, cell growth assay) PMID:37787768
- SPOM_SPAC7D4.08: SPAC7D4.08delta (deletion, cell growth assay) PMID:37787768
- SPOM_SPAC57A10.07: SPAC57A10.07delta (deletion, cell growth assay) PMID:37787768
- fra2: fra2delta (deletion, cell growth assay) PMID:37787768
- trk1 (plasma membrane potassium ion transmembrane transporter Trk1): trk1delta (deletion, cell growth assay) PMID:37787768
- snx41: snx41delta (deletion, cell growth assay) PMID:37787768
- utp16: utp16delta (deletion, cell growth assay) PMID:37787768
- utp20: utp20delta (deletion, cell growth assay) PMID:37787768
- cyp7: cyp7delta (deletion, cell growth assay) PMID:37787768
- SPOM_SPBC1271.07C: SPBC1271.07cdelta (deletion, cell growth assay) PMID:37787768
- laf2: laf2delta (deletion, cell growth assay) PMID:37787768
- grp2: grp2delta (deletion, cell growth assay) PMID:37787768
- cpp1: cpp1delta (deletion, cell growth assay) PMID:37787768
- sey1: sey1delta (deletion, cell growth assay) PMID:37787768
- rpl2301: rpl2301delta (deletion, cell growth assay) PMID:37787768
- SPOM_SPCPB1C11.02: SPCPB1C11.02delta (deletion, cell growth assay) PMID:37787768
- med1: med1delta (deletion, cell growth assay) PMID:37787768
- SPOM_SPBC32H8.01C: vfa1delta (deletion, cell growth assay) PMID:37787768
- SPOM_SPBC1685.04: SPBC1685.04delta (deletion, cell growth assay) PMID:37787768
- nmd5: nmd5delta (deletion, cell growth assay) PMID:37787768
- cid1 (terminal uridylyltransferase Cid1): cid1delta (deletion, cell growth assay) PMID:37787768
- ste20: ste20delta (deletion, cell growth assay) PMID:37787768
- gas4: gas4delta (deletion, cell growth assay) PMID:37787768
- SPOM_SPAC1687.23C: SPAC1687.23cdelta (deletion, cell growth assay) PMID:37787768
- odc1: odc1delta (deletion, cell growth assay) PMID:37787768
- siw14: siw14delta (deletion, cell growth assay) PMID:37787768
- cwf18: cwf18delta (deletion, cell growth assay) PMID:37787768
- ppk15: ppk15delta (deletion, cell growth assay) PMID:37787768
- plc1: plc1delta (deletion, cell growth assay) PMID:37787768
- mug57: mug57delta (deletion, cell growth assay) PMID:37787768
- mtl16: mtl16delta (deletion, cell growth assay) PMID:37787768
- kap123: kap123delta (deletion, cell growth assay) PMID:37787768
- rev3: rev3delta (deletion, cell growth assay) PMID:37787768
- ofd2: ofd2delta (deletion, cell growth assay) PMID:37787768
- btn1: btn1delta (deletion, cell growth assay) PMID:37787768
- ssr3: ssr3delta (deletion, cell growth assay) PMID:37787768
- fnx2: fnx2delta (deletion, cell growth assay) PMID:37787768
- SPOM_SPBC337.11: SPBC337.11delta (deletion, cell growth assay) PMID:37787768
- erv14: erv14delta (deletion, cell growth assay) PMID:37787768
- bqt4: bqt4delta (deletion, cell growth assay) PMID:37787768
- SPOM_SPBC115.03: SPBC115.03delta (deletion, cell growth assay) PMID:37787768
- mfm2: mfm2delta (deletion, cell growth assay) PMID:37787768
- ebs1: esl1delta (deletion, cell growth assay) PMID:37787768
- SPOM_SPAC1296.01C: SPAC1296.01cdelta (deletion, cell growth assay) PMID:37787768
- thi9: thi9delta (deletion, cell growth assay) PMID:37787768
- rsc4: rsc4delta (deletion, cell growth assay) PMID:37787768
- pdi3: pdi3delta (deletion, cell growth assay) PMID:37787768
